Relations of Homo sapiens NKX6-1 in MSigDB transcription factor motif sets, through Pathway Commons

NKX6-1 has its expression controlled by CDX2; CREB1; CRX; ESR1; LEF1; LHX3; PITX2; SRF; VSX1; ZEB1.